TEF (TEF transcription factor, PAR bZIP family member)
Homo sapiens, ChEA3 tissue library, other lower GI

Content: genes co-expressed with the factor in samples of this tissue

Co-expressed genes (300):
CYTH3, THRA, CRAT, EFNB1, EMILIN1, MGAT4B, NFIX, RAVER1, CEP170B, FBRSL1, PRAG1, CDC42EP5, MYO18A, JADE2, ZER1, SMTN, DGKZ, LRP5, TOM1L2, CAMK2N1, BAHCC1, RXRA, ZNRF2P1, MMP28, SKI,
SDF4, SPEG, SPNS2, H1-10, TENT4A, PDK2, BCAR1, FCGRT, SYNPO, GRAMD4, IL11RA, ZFPM1, MIB2, CLIP2, LASP1, EHBP1L1, SBF1, MYL9, ARHGEF18, ABL1, RASD2, PBXIP1, LTBP3, STK11, KDM6B,
GNA11, ZNF865, ZNF219, TMEM238, SRF, CMIP, MAN2B1, SCAMP5, BRD1, SETD1B, DAB2IP, PLEC, IP6K1, SF3A1, EFNA2, DHX38, PPP1R12C, HR, MLLT1, MAPK3, USP19, FHL1, ZFAND3, LAMB2, MFN2,
ADGRA2, NDST1, ABR, AMN, DAAM2, LTBP4, MTSS2, SLC25A23, CAVIN1, TNRC18, REPIN1, PYGO2, CHMP4B, PLCB3, KCNH2, NKX2-3, ARAP1, MATN2, GRIK5, TSNARE1, NECTIN1, NBL1, COL6A2, PPP2R5D, BCL9L,
CIZ1, GNB1, SLC6A7, CBX7, RBM15B, RAPGEF1, DGKQ, IQSEC1, DOT1L, ASB2, SENP3, CIC, MINK1, ADGRL1, EFHD2, EXOC3, ADGRB2, FOXO6, ISCU, GRK5, ZC3H7B, GPR142, ZDHHC3, TEAD3, DOCK6,
MEGF8, DENND1A, NEURL1B, MISP, ALKBH5, FOXF1, TRIM8, HDGF, RAI1, ADD1, PLEKHG6, AGPAT1, NPY4R2, UBE2Q1, MAP7D1, IRAG1, ARHGEF40, LEMD2, CSNK1G2, ACOX2, HECTD3, TAOK2, RNF44, PRKCD, PI4KA,
NRARP, TTYH3, SORCS2, PDZD4, MMP15, HTRA3, RIN3, ZMIZ1, RP11-80H5.5, TCF3, NEURL1, KLF13, MEF2D, SNX33, ILRUN, KCNQ4, DCHS1, PIK3C2B, BRPF3, CAMKK2, DOK4, TNS1, AOC3, TMEM94, UBE2R2,
COL16A1, PFN1, TRAPPC14, LPCAT4, MUS81, KHSRP, OGDH, METRNL, SUPT6H, AC009014.3, NTN1, VILL, CDHR5, JPH2, NCS1, RP11-434H6.2, MAU2, PIK3R2, PCK2, IGFBP5, PHF2, HCFC1, CAPN15, PRR12, NCOR2,
RP11-958N24.1, DVL3, SLC22A23, MAST2, ANPEP, GNG8, NOTCH1, MNX1, PXDC1, CTSZ, FZD7, ATXN2L, MAPKAPK2, ACOT7, FEV, ANKRD63, EXOC3L4, NACC2, HES4, LMTK1, HNRNPL, CNOT12, MAML1, PRRC2A, BCL2L2,
CACNA1H, PDXP, EPB41L1, ARHGEF11, AMH, CAMK2G, PITX1, GPR153, AC005014.5, PCNX3, REEP6, ABCA2, TMEM176A, CYP2S1, DMPK, NCK2, SRC, CHAD, ITM2C, NHSL3, TP53INP2, RUSC2, HIRA, EEIG1, TPRG1L,
SCN4B, CACNA1C, VASP, MPP2, MYO1D, PIEZO1, NUCB1, CDX2, SLC9A3, GIPC3, COL6A1, JDP2, SLC45A3, AEBP1, LGALS4, PGM5, QRICH1, SCAP, ELF4, HPCAL1, STRN4, ACSS1, ZCCHC14, PGM1, NUTM2F,
FOXF2, SFXN3, HNRNPUL2-BSCL2, FAIM2, AKT1, URAD, GPA33, LDB1, PLPPR3, RP11-350J20.9, MGAT3, GRK2, CES2, FOXA3, SDHA, CSRP1, IL17RE, SEPTIN8, HEBP1, CRACD, KCNMA1, PHF1, GUCD1, WDR1, PPP1R1A
